# havcr1

Organism: Homo sapiens
Source: Harmonizome dataset GeneRIF Biological Term Annotations
Set type: biological term
Association: gene-biological term associations from literature-supported statements describing functions of genes
Measurement: association by literature curation

hepatitis A virus cellular receptor 1. The protein encoded by this gene is a membrane receptor for both human hepatitis A virus (HHAV) and TIMD4. The encoded protein may be involved in the moderation of asthma and allergic diseases. The reference genome represents an allele that retains a MTTVP amino acid segment that confers protection against atopy in HHAV seropositive individuals. Alternative splicing of this gene results in multiple transcript variants. Related pseudogenes have been identified on chromosomes 4, 12 and 19. [provided by RefSeq, Apr 2015] (NCBI Entrez Gene Database, 26762)

Genes (2):
LCN2, HAVCR1
